Gene set: PMC6972857-41598 2020 57834 MOESM2 ESM.xlsx-SE MRF-Gene MYRF
Species: Homo sapiens
Database: Enrichr library Rummagene transcription factors
Study: PMC6972857
Set type: gene sets mined from supplementary tables of open-access papers
Resource: https://rummagene.com/

Genes (28):
EPHA2, TNS1, PLA2G4A, CLDN11, GPM6A, HNMT, FRMD4B, CRISPLD1, IGSF6, UBASH3B, NOG, TIMP3, SOD2, FRMD4A, SCARB1, LPAR1, DUSP1, CITED2, ITGA5, EVI2A, RND3, MEIS2, SLC16A1, RAP2C, ARHGAP6,
MEX3B, ZFP36L1, EML5
